AC1LCUGN
Homo sapiens, DSigDB

Evidence: PubChem bioassay activity

Targets (1):
- TDP1 (tyrosyl-DNA phosphodiesterase 1): Potency 26.6086 uM
